Gene set: HCFC1-20581084-MESC-MOUSE
Species: Mus musculus (genes given as human orthologs)
Database: Harmonizome dataset ChEA Transcription Factor Binding Site Profiles
Study: PMID:20581084
Set type: transcription factor binding site profile
Association: gene-transcription factor binding site profile associations from low-throughput or high-throughput transcription factor functional studies
Measurement: association by data aggregation

Genes (296):
SLC25A19, ORMDL3, DBR1, RPGRIP1L, INTS9, ZFP82, LRRC41, RRAGA, TIMM22, TACO1, RBM15, RPS19, CEP170, DNAAF10, SDCCAG8, SLC9D1, METTL26, MRPL50, ALKBH8, DDX49, CHCHD3, NELFA, LSG1, VRK1, SFSWAP,
UBR2, FBXW11, STXBP4, CNTD1, RPS27A, FTO, ZNF286A, PSMC5, AP2M1, RANGAP1, FAM53C, MOB1A, MAF1, RPP38, SMUG1, RAB11A, NUDT13, ACAD11, HMG20A, KRR1, IRF3, PRPF31, RPS6KB1, NSUN3, STYXL1,
CBX1, ZNF444, KATNB1, ZFP91, TSSC4, UBE2D3, UBA5, ZNF219, SUPT5H, PPME1, THAP11, C2CD3, PRMT6, CFAP418, RPS7, GTF2H4, ARF3, USP5, IFRD1, NOSIP, DCUN1D2, ATPSCKMT, ASXL1, CTU1, MZF1,
SUGP1, CYB5D1, OGFOD1, RPS23, CHMP4B, ANKFY1, LUC7L2, POLG, RPS18, CLEC16A, TMEM94, PRCC, NUDCD3, GPANK1, MRPS14, TIMM9, ZMAT5, CMSS1, PCM1, HAUS6, DYNC1I2, ST3GAL2, YWHAG, VPS50, ZNF566,
TMEM129, COX11, SLC25A11, BRCA1, NBR1, PHB1, ZNF408, BTRC, CENPT, TACC3, ERH, FMC1, ZNF729, ZNF354A, BOD1, ZBTB40, QRICH1, ABCF2, CCT8, GDI2, LTA4H, CDK5, QTRT2, UNK, RBM39,
NOP14, ELP6, ZNF263, CSNK2B, BANP, MRPL42, TIPIN, KLHDC4, ZFYVE1, FBXO8, TRIM23, IFTAP, C12orf43, ILF2, ATG13, CCDC57, MAU2, ING3, BCL2L12, DHX38, PRPF19, LCORL, NAA38, PPP2R5B, GFUS,
ZNF189, PUM3, PEAK1, KCTD5, ANKRD49, SUCLG1, RNF167, EML6, SYT3, MRE11, EDEM3, SIRT2, ZCCHC8, TMEM43, BTBD10, ZNF2, CIAO2A, PPP1R12B, CCT5, DFFB, CSTF2T, SNX27, CHCHD4, POLRMT, PRMT5,
SPSB3, PPRC1, NDUFB5, RUBCN, TNFAIP1, CEP162, RPIA, HMBOX1, SMARCC2, TUBD1, RNASE4, ZNF689, CBR4, PRRG2, BUB3, VPS25, TPTE2, KNL1, CREBZF, ARSK, NMT1, TFPT, DHX33, GTSE1, DENR,
GSK3A, UFD1, PPP2R3C, C1orf159, NDUFS7, SALL4, DDX23, RPL27, SHMT2, CNTF, MRPL34, FTSJ3, PPP4R3B, TXNL4B, MRPS25, H4C8, GTF3C6, ZNF565, TIAL1, PNO1, ACP2, DFFA, NUDT21, WDR77, GTF2I,
SLC35B4, HSPA9, RAB1B, C6orf120, VPS52, FAM168A, RAB29, ACP6, ABI1, KIF2C, YIPF2, ARHGAP1, CANT1, UQCRH, SCG3, ZDHHC14, REXO4, UQCR10, KBTBD6, PHF12, WDR27, CDCA3, LLGL1, POLR3E, SHARPIN,
ATP5PB, CDC45, HSPA4, MRPL11, IFT20, IREB2, VTI1B, LSM3, COPE, GRK4, TIMM29, PSMF1, ZNF691, NUDCD1, RALGAPB, ENKD1, MMACHC, NDC1, MDH2, RNF44, NDUFA7, MRPL47, PRIM1, RPS28, CIC,
ENY2, RPL26, TRAPPC13, GPR108, CDK12, TMEM101, RPL10A, XPC, RIC8B, KBTBD7, NFKBIB, FBXO48, TIA1, FBXL19, TTC14, NUBP2, EIF4A3, EDRF1, CDC25A, PEMT, HARBI1
